Organism: Homo sapiens
Source: Gene Ontology annotations
Aspect: molecular function
Evidence codes: IBA biological aspect of ancestor; IDA direct assay; IEA electronic annotation; IPI physical interaction; ISS sequence or structural similarity

Genes annotated directly (19):
- ABCE1 (ATP binding cassette subfamily E member 1): enables, IBA
- CPEB2 (cytoplasmic polyadenylation element binding protein 2): enables, ISS
- DDX3X (DEAD-box helicase 3 X-linked): enables, IDA PMID:22323517
- DENR (density regulated re-initiation and release factor): enables, IBA
- DHX29 (DExH-box helicase 29): enables, IDA PMID:23706745
- EIF1 (eukaryotic translation initiation factor 1): enables, IDA PMID:14600024; IBA
- EIF1B (eukaryotic translation initiation factor 1B): enables, IBA
- ERAL1 (Era like 12S mitochondrial rRNA chaperone 1): enables, IDA PMID:20604745; IBA
- G3BP1 (G3BP stress granule assembly factor 1): enables, IDA PMID:27022092
- LARP1 (La ribonucleoprotein 1, translational regulator): enables, IDA PMID:28673543
- MCTS1 (MCTS1 re-initiation and release factor): enables, IDA PMID:20713520
- MTIF2 (mitochondrial translational initiation factor 2): enables, ISS
- MTIF3 (mitochondrial translational initiation factor 3): enables, IDA PMID:12095986
- NME1 (NME/NM23 nucleoside diphosphate kinase 1): enables, IPI with RPS3 PMID:16814409
- NPM1 (nucleophosmin 1): enables, IDA PMID:18809582
- PTCD3 (pentatricopeptide repeat domain 3): enables, IDA PMID:19427859; IEA; IBA
- RBFA (ribosome binding factor A): enables, IDA (has input mitochondrial small ribosomal subunit) PMID:28512204; IDA (has input mitochondrial small ribosomal subunit) PMID:35676484
- UNG (uracil DNA glycosylase): enables, IPI with RPS3 PMID:18973764
- USP16 (ubiquitin specific peptidase 16): enables, IDA PMID:32129764

GO term: ribosomal small subunit binding
Binding to a small ribosomal subunit.
Identifier: GO:0043024
Parent terms: is a ribosome binding
